# Native American myopathy

Organism: Homo sapiens
Source: Orphanet rare diseases and associated genes

Native American myopathy (NAM) is a neuromuscular disorder characterized by weakness, arthrogryposis, kyphoscoliosis, short stature, cleft palate, ptosis and susceptibility to malignant hyperthermia during anesthesia.

Associated genes (1):
- STAC3 (SH3 and cysteine rich domain 3): disease-causing germline mutation(s), PMID:23736855

Identifier: ORPHA:168572
Parent terms: is a Orofacial clefting syndrome; is a Congenital myopathy; is a Rare disease with malignant hyperthermia
